# hsa-miR-543

Organism: Homo sapiens
Source: DIANA-TarBase v9

Targets supported by HITS-CLIP (191):
SOS2, VPS13D, ZBTB4, AQR, SLC45A4, VWF, HERPUD2, ZC3H7A, TASOR, PWWP2A, IPPK, FHL5, SCN1A, RSF1, GRIA3, HS2ST1, RYR3, NSD3, KAT6B, AHCTF1, PHC3, TENT2, SLITRK3, COL21A1, PCLO,
MAML2, SYN2, GRIA4, ENSG00000285982, WDR17, BICD2, KIF21A, VPS13B, ZNF385B, TSC1, RSRC2, UBR3, TUT4, MEIS2, NAP1L3, YAF2, TNRC6B, PTPRZ1, FBXO38, SCAF8, SOS1, KLHL24, TGFBR1, PPFIA2, CCSER2,
DMXL1, AFF3, LRP6, TBX3, ATM, FHIP2A, ANKRD44, NXPH1, SEMA6D, MED14, CHD1, KIAA1217, NWD2, ZNF326, HLTF, ANK3, SAMTOR, SFT2D2, IL6ST, MAK16, CEP112, PIK3R1, LIN54, SCN8A, KDM3A,
BRWD3, ADARB2, PURA, ERO1A, PDS5B, ANKRD17, SHISA9, ENSG00000282034, MAP3K9, TRIM44, MIGA1, DISC1, ENSG00000285238, FBXO28, BICD1, SMARCA5, MAP4K3, MED12L, TENM3, CEP57L1, AKAP11, AP5M1, H4C9, CPEB2, VAC14,
ARL14EP, ZNF281, NCK2, FZD6, UBE2W, SLC15A3, ADGRL3, CADPS2, LRRK2, TSLIG3B, MICAL2, HHIP, MORC3, LCLAT1, BSN, KCNK2, TIAM2, KAT6A, DSEL, MED28, NACC2, ASB7, FMNL2, NAA35, BAZ2B,
GOLGB1, DIP2B, FGD6, WDFY4, TANC1, ZBTB33, PTPRG, ANO10, TSNAX-DISC1, ACO1, PRKCB, HSPA4L, RASA2, NCOA1, CCDC126, LMO2, PDIA3, WDR7, SNRNP48, PTPRB, JAZF1, SCN2A, KITLG, PCGF5, ADAMTS9,
SKI, NEK11, ENSG00000285708, SNX2, ACACA, AFF4, CCDC71L, MAP4K5, DPP6, RMND5A, ASAP2, EP300, RSBN1, ADGRL2, PTPRD, NPC1, ELP3, ADAM22, ENSG00000288640, CILK1, POSTN, FOXP1, KCNN3, RHOBTB1, MAPK8,
SIRT1, FGF13, ADAMTS1, SMG1, SLC4A10, ENSG00000283228, HSPA12A, AHI1, ATRN, PPP4R4, SLC31A1, ZNF697, NFAT5, YTHDC1, INTS6L, SLAIN2

Targets supported by HITS-CLIP, PAR-CLIP (2):
AFTPH, FBXO33

Targets supported by HITS-CLIP, PAR-CLIP, sRNA-Seq (2):
- ERLIN1 (ER lipid raft associated 1)
- UBE2K (ubiquitin conjugating enzyme E2 K)

Targets supported by HITS-CLIP, sRNA-Seq (103):
- ACTR3 (actin related protein 3)
- APEX1 (apurinic/apyrimidinic endodeoxyribonuclease 1)
- ASCC2 (activating signal cointegrator 1 complex subunit 2)
- ATG101 (autophagy related 101)
- ATL2 (atlastin GTPase 2)
- ATP2C1 (ATPase secretory pathway Ca2+ transporting 1)
- ATP6V1A (ATPase H+ transporting V1 subunit A)
- BUB3 (BUB3 mitotic checkpoint protein)
- C5orf15 (chromosome 5 open reading frame 15)
- CALM3 (calmodulin 3)
- CAND1 (cullin associated and neddylation dissociated 1)
- CCND1 (cyclin D1)
- CDH2 (cadherin 2)
- CHD4 (chromodomain helicase DNA binding protein 4)
- CLTC (clathrin heavy chain)
- CMSS1 (cms1 ribosomal small subunit homolog)
- CPD (carboxypeptidase D)
- CPNE3 (copine 3)
- CPSF2 (cleavage and polyadenylation specific factor 2)
- CUL4B (cullin 4B)
- DEGS1 (delta 4-desaturase, sphingolipid 1)
- DLD (dihydrolipoamide dehydrogenase)
- DNAJC7 (DnaJ heat shock protein family (Hsp40) member C7)
- DPF2 (double PHD fingers 2)
- DR1 (down-regulator of transcription 1)
- EAPP (E2F associated phosphoprotein)
- EIF2S3 (eukaryotic translation initiation factor 2 subunit gamma)
- EIF4A2 (eukaryotic translation initiation factor 4A2)
- GDI2 (GDP dissociation inhibitor 2)
- GLS (glutaminase)
- HERPUD1 (homocysteine inducible ER protein with ubiquitin like domain 1)
- HIPK1 (homeodomain interacting protein kinase 1)
- HSPA4 (heat shock protein family A (Hsp70) member 4)
- IARS1 (isoleucyl-tRNA synthetase 1)
- IFRD1 (interferon related developmental regulator 1)
- IPO5 (importin 5)
- JDP2 (Jun dimerization protein 2)
- LARP4B (La ribonucleoprotein 4B)
- LMO4 (LIM domain only 4)
- LRRC8D (leucine rich repeat containing 8 VRAC subunit D)
- METAP2 (methionyl aminopeptidase 2)
- MSH6 (mutS homolog 6)
- MTHFD1L (methylenetetrahydrofolate dehydrogenase (NADP+ dependent) 1 like)
- MTREX (Mtr4 exosome RNA helicase)
- MYO5C (myosin VC)
- NDUFB3 (NADH:ubiquinone oxidoreductase subunit B3)
- NDUFV2 (NADH:ubiquinone oxidoreductase core subunit V2)
- NEO1 (neogenin 1)
- NUCB2 (nucleobindin 2)
- NUP155 (nucleoporin 155)
- NUP160 (nucleoporin 160)
- OGA (O-GlcNAcase)
- OSBPL2 (oxysterol binding protein like 2)
- PCID2 (PCI domain containing 2)
- PDAP1 (PDGFA associated protein 1)
- PDCD4 (programmed cell death 4)
- PDS5A (PDS5 cohesin associated factor A)
- PFKM (phosphofructokinase, muscle)
- PLAA (phospholipase A2 activating protein)
- PNN (pinin, desmosome associated protein)
- PPM1A (protein phosphatase, Mg2+/Mn2+ dependent 1A)
- PRDX6 (peroxiredoxin 6)
- PRPF19 (pre-mRNA processing factor 19)
- PSAT1 (phosphoserine aminotransferase 1)
- PSMC6 (proteasome 26S subunit, ATPase 6)
- PSMD12 (proteasome 26S subunit, non-ATPase 12)
- QKI (QKI, KH domain containing RNA binding)
- RBM22 (RNA binding motif protein 22)
- RBM26 (RNA binding motif protein 26)
- RBMS1 (RNA binding motif single stranded interacting protein 1)
- RCL1 (RNA terminal phosphate cyclase like 1)
- ROCK2 (Rho associated coiled-coil containing protein kinase 2)
- RPL4 (ribosomal protein L4)
- RRAGA (Ras related GTP binding A)
- SCAF11 (SR-related CTD associated factor 11)
- SCOC (short coiled-coil protein)
- SCP2 (sterol carrier protein 2)
- SF3B1 (splicing factor 3b subunit 1)
- SLC25A46 (solute carrier family 25 member 46)
- SLC38A2 (solute carrier family 38 member 2)
- SLC39A14 (solute carrier family 39 member 14)
- SMARCC2 (SWI/SNF related BAF chromatin remodeling complex subunit C2)
- SRCAP (Snf2 related CREBBP activator protein)
- STAT3 (signal transducer and activator of transcription 3)
- STRBP (spermatid perinuclear RNA binding protein)
- SYNCRIP (synaptotagmin binding cytoplasmic RNA interacting protein)
- TMEM150C (transmembrane protein 150C)
- TOMM70 (translocase of outer mitochondrial membrane 70)
- TOP2B (DNA topoisomerase II beta)
- TPM4 (tropomyosin 4)
- TRAPPC3 (trafficking protein particle complex subunit 3)
- TSC22D1 (TSC22 domain family member 1)
- TUBA1A (tubulin alpha 1a)
- TUBA1B (tubulin alpha 1b)
- UBE3C (ubiquitin protein ligase E3C)
- UQCRC2 (ubiquinol-cytochrome c reductase core protein 2)
- USP34 (ubiquitin specific peptidase 34)
- VCP (valosin containing protein)
- WDR43 (WD repeat domain 43)
- WDR75 (WD repeat domain 75)
- YBX3 (Y-box binding protein 3)
- YTHDF2 (YTH N6-methyladenosine RNA binding protein F2)
- ZNF664 (zinc finger protein 664)

Targets supported by Luciferase Reporter Assay (2):
- SOX2 (SRY-box transcription factor 2)
- TWIST1 (twist family bHLH transcription factor 1)

Targets supported by PAR-CLIP (16):
AGO1, BACH1, CAB39, CCDC141, CCDC82, DIRAS3, E2F7, KMT2C, TBC1D10B, TGIF2, ZNF121, ZNF28, ZNF540, ZNF568, ZNF711, ZNF850

Targets supported by PAR-CLIP, sRNA-Seq (13):
DDX3X, EDC3, GHITM, HMGB2, HSD17B12, KRTCAP2, MED31, PARN, RAD1, SETD5, TMOD3, UBE2Q2, ZFYVE21
